Set: PMC2991311__F4
Species: Homo sapiens
Database: Harmonizome dataset PFOCR Pathway Figure Associations 2024
Description: Systems Biology Approach Uncovers Cellular Strategies Used by Methylobacterium extorquens AM1 During the Switch from Multi- to Single-Carbon Growth (Pathway Figure Optical Character Recognition, )
Study: PMC2991311
Link: https://pfocr.wikipathways.org/figures/PMC2991311__F4.html
Set type: pathway
Association: protein-pathway associations extracted from figures in published literature
Measurement: association by literature curation

Genes (9):
CS, MICB, CIT, ADA, WAS, MAL, CAD, RPE, HPR
